# phosphatidylinositol 3-kinase binding

Organism: Canis lupus familiaris
Source: Gene Ontology annotations
Aspect: molecular function
Evidence codes: IBA biological aspect of ancestor; IEA electronic annotation

Binding to a phosphatidylinositol 3-kinase, any enzyme that catalyzes the addition of a phosphate group to an inositol lipid at the 3' position of the inositol ring.

Genes annotated directly (1):
- BECN2 (beclin 2): enables, IBA; IEA

Genes annotated directly: enables, IEA (10):
- BECN1 (beclin 1)
- CORO1A (coronin 1A)
- HCST (hematopoietic cell signal transducer)
- IGF1R (insulin like growth factor 1 receptor)
- INSR (insulin receptor)
- INSRR (insulin receptor related receptor)
- IRS1 (insulin receptor substrate 1)
- IRS2 (insulin receptor substrate 2)
- IRS4 (insulin receptor substrate 4)
- LCK (LCK proto-oncogene, Src family tyrosine kinase)

Further genes annotated to more specific terms (7):
CD2AP FBXL2 PIK3AP1 PIK3R2 PTPN13 SACK1A SACK1B

Identifier: GO:0043548
Synonyms: phosphoinositide 3-kinase binding; PI3K binding
Parent terms: is a protein binding
Child terms with annotated genes: phosphatidylinositol 3-kinase regulatory subunit binding (7); phosphatidylinositol 3-kinase catalytic subunit binding (1)
